SH3GLB1 (Homo sapiens): relations recorded in MSigDB transcription factor motif sets

SH3GLB1 has its expression controlled by FOXO4; SRY.